RASAL3
Homo sapiens, Harmonizome dataset Pathway Commons Protein-Protein Interactions

RAS protein activator like 3.  (NCBI Entrez Gene Database, 64926)

Link: http://www.ncbi.nlm.nih.gov/gene/64926
Set type: interacting protein
Association: protein-protein associations from low-throughput or high-throughput protein-protein interaction data
Measurement: association by data aggregation

Genes (353):
ACLY, AIMP1, AIMP2, ALYREF, AP2A1, AP2B1, AP2M1, API5, AQR, ARHGEF2, ASCC2, ASCC3, ASF1A, ASF1B, BCLAF1, BUD23, BUD31, CAMK2G, CAPRIN1, CCAR1, CELF2, CFAP410, CIRBP, CKAP5, CNBP,
CPSF1, CPSF2, CPSF3, CPSF6, CPSF7, CSDE1, CSNK1A1, CSTF2, CSTF3, CWF19L1, DARS1, DAZAP1, DBR1, DDX1, DDX17, DDX18, DDX21, DDX3X, DDX42, DDX5, DDX55, DDX6, DHX15, DHX16, DHX8,
DHX9, DIS3, DNAJC9, EEF1E1, EHHADH, EIF2S1, EIF2S2, EIF2S3, EIF3A, EIF3B, EIF3C, EIF3D, EIF3E, EIF3F, EIF3G, EIF3H, EIF3I, EIF3K, EIF3L, EIF3M, EIF4B, EIF4G1, EIF4H, ELAVL1, EMG1,
EPB41, EPRS1, ERH, EWSR1, FIP1L1, FMR1, FUBP1, FUBP3, FUS, FXR1, G3BP1, G3BP2, GAPDH, GEMIN5, GTF2B, GTF2I, GTPBP4, H1-2, H4C6, HADHA, HADHB, HDLBP, HMGB1, HMGB2, HMGB3,
HNRNPA0, HNRNPA1, HNRNPA2B1, HNRNPA3, HNRNPAB, HNRNPC, HNRNPD, HNRNPDL, HNRNPF, HNRNPH1, HNRNPH3, HNRNPK, HNRNPL, HNRNPLL, HNRNPM, HNRNPR, HNRNPU, HNRNPUL1, HNRNPUL2, HSD17B4, HSPA8, HSPA9, IARS1, IGF2BP2, IGF2BP3,
IK, ILF2, ILF3, KARS1, KCNAB1, KCNAB2, KHDRBS1, KHSRP, KIF2A, KIFC1, KPNA2, LARP1, LARP4B, LARS1, LDHA, LDHB, LIG3, LRPPRC, LRRC59, LSM12, LSM14A, LSM2, LSM3, LSM4, LSM6,
LSM7, MAP1S, MAP4, MARK2, MARK3, MARS1, MATR3, MCM3, MOGS, MPG, MPO, MSH2, MTDH, MTHFD1, MTHFD1L, MTREX, NAA38, NARS1, NOB1, NONO, NOP16, NSRP1, NSUN2, NUCLEOLIN, NUDT16,
NUDT21, NXF1, PABPC1, PABPC4, PABPN1, PARP1, PCBP1, PCBP2, PES1, PHF3, PNO1, POLD1, POLD2, POLD3, POLDIP3, POP1, PRKDC, PRMT1, PRPF19, PRPF31, PRRC2A, PRRC2C, PSPC1, PTBP1, PTBP3,
PUF60, PUS1, PUS7, PUS7L, QARS, RAMAC, RARS1, RAVER1, RBM10, RBM12, RBM14, RBM15, RBM22, RBM26, RBM27, RBM3, RBM39, RBM42, RBMX, RECQL, RFC1, RFC2, RFC3, RFC4, RFC5,
RNMT, RPL10, RPL15, RPL17, RPL18, RPL19, RPL22, RPL23, RPL23A, RPL24, RPL26, RPL26L1, RPL27A, RPL31, RPL35, RPL36A, RPL37, RPL38, RPL5, RPL6, RPL7A, RPL8, RPLP2, RPS10, RPS11,
RPS12, RPS13, RPS14, RPS15, RPS15A, RPS17, RPS18, RPS2, RPS21, RPS23, RPS24, RPS25, RPS26, RPS27, RPS28, RPS29, RPS3, RPS3A, RPS4X, RPS6, RPS7, RPS8, RPS9, RPSA, RTCA,
RTCB, RTRAF, SART1, SCAF11, SERBP1, SF3B1, SF3B2, SF3B3, SFPQ, SHMT2, SLIRP, SMARCAL1, SND1, SNRNP200, SNRPA1, SNRPB2, SNRPD1, SNRPD2, SNRPD3, SREK1, SRP14, SRP9, SRRT, SRSF1, SRSF11,
SRSF2, SRSF3, SRSF5, SRSF6, SRSF7, SSB, SSBP1, STRAP, SUB1, SUPT4H1, SUPT5H, SYMPK, SYNCRIP, TAF15, TARDBP, THRAP3, TIA1, TIAL1, TRIM25, TRIM28, TRMT112, TRMT2A, TRMT6, TRMT61A, TSLIG3A,
TSLIG3B, TSN, TUBB, TXN, U2AF1, U2AF2, UBA52, UBAP2L, UHRF1, USP10, USP39, WDR6, WNK1, XAB2, XRCC1, XRCC5, XRCC6, XRN2, YBX1, YTHDF2, YTHDF3, YWHAE, YWHAZ, ZC3H4, ZC3HAV1,
ZFP91, ZNF787, ZRANB2
